Transcription factor: ZNF852 (zinc finger protein 852)
Species: Homo sapiens
Database: ChEA3 tissue library, fibroblast
Content: genes co-expressed with the factor in samples of this tissue

Co-expressed genes (300):
AP000857.2, PRDX2P3, RP1-59B16.1, KRT20, USP9YP28, RP11-496H1.1, RP11-96J15.2, RP11-30P21.2, ZNF859P, SLC2A3P1, RPL21P1, E2F6P1, RP11-93L14.1, HLA-DPA3, RP11-339B21.8, RFX7, CD101, RP5-1155K23.4, HSFX2, HNRNPA1P51, PHB1P2, LEMD1, TAS2R6P, HLA-DPB2, POU2F1,
PSG7, DLG3, NR6A1, AIF1, RP11-63E16.1, CTC-260E6.7, RP11-1149M3.2, RGPD6, CBX5, RP11-520B13.8, BRPF1, OR13K1P, ABCF2P2, RP3-425C14.7, RP11-866E20.1, CHD7, LONRF1, RP11-64C12.3, DDX18, AKR7L, RP11-927P21.12, AC109631.1, DGKK, RP11-15H20.8, B3GALT5,
TAS2R3, H1-6, CLCP1, ESRP1, UBE2V1P1, INPP5F, ALG1L3P, AC133141.1, SELENOI, MYSM1, SUMO2P2, ZNF286A, ATP6V0E1P3, HMGN1P28, ZNF860, PRR14L, TICRR, RP11-506H20.2, CPSF4, SNRPCP11, LIN28B, MTCO3P35, USP54, ZNF662, ZNF586,
FKBP1AP2, LCOR, ELK4, RP11-146B14.1, APOOP1, RP11-646I19.1, TET1, NANOG, WRN, TJP1, ACACA, AP000620.1, RP11-1007J8.1, LRP6, KDM6A, SRSF7, EEF1B2P1, GABRP, ZNF462, PCDH11X, ZNF728, OR2A9P, WFDC6, SLC5A12, RP11-138C24.2,
PAICS, UBN2, HMGB1P23, RP11-78F17.3, RPS15A, MRPS18AP1, STRBP, AIG1P1, TP53TG3F, BNIP3P39, ERVW-1, PROM1, FMO5, PATE1, KB-1907C4.2, SMG1P1, ZMYM5, ZNF93, WNK3, AC021876.4, FHDC1, GABRB3, ZNF217, EEF1A1P32, AC133551.1,
XPO4, BNIP3P22, SMARCC1, GRIP1, INTS2, AK4, RP11-420K14.3, GUCA1A, ZNF695, ALMS1, CNOT1, NLRP14, RP11-255A11.4, RP4-682C21.2, CCND2, RP11-521C20.1, PRELID3BP6, PROSER1, SETD5, RPL23AP80, AASS, KRT8P35, SPRY4, PIP5K1P2, CIPC,
RASL11B, RP11-707G14.8, VWDE, ANAPC1, CBL, ARHGAP32, NKAIN1, BNIP3P26, SMIM24, TOX3, PELI2, RP11-178C3.1, ZNF57, FDFT1, SYT2, PHLPP1, RBPMS2, POGZ, TRIM24, NPM1P49, AC007677.2, PNPT1P1, LIG3, SACK1F, ATG3P1,
PRKX, RAB25, RP11-452G18.1, RPS12P21, MYO5C, TRIM71, ADCY2, AC139712.1, NPM1, CEACAMP8, CNOT2, SLC25A51P1, TDRP, TAF4B, JMJD1C, EIF4EBP2, DET1, SYN2, XX-FW81066F1.2, RP11-365D9.1, PREX2, RP5-916O11.3, ADD2, RP11-313J2.1, AC010975.2,
RBM5, RP11-734J24.1, ZBTB39, ZNF532, EP300, CKMT1A, ADGB, L1TD1, FPR3, FAR2P2, RP11-548K12.1, QSER1, AGO2, SECISBP2, AC104058.1, TSSC2, TIGD1, PLCH1, USP44, RP11-173M1.5, C17orf75, LRRC55, COA7, RP5-937E21.8, CALN1,
EMX1, MCM9, MROH3P, PRSS16, AP000563.2, ADGRV1, VN1R51P, AC254788.1, LRIG2, RP11-886H22.1, RPL30, RNMT, RPL7P36, GPBP1, GABRQ, SHMT1P1, SCD, DHX57, IGF2BP1, ZNF721, HSPD1, TP53TG3C, FNBP1L, SMG1, GRHL2,
SUCLA2P1, CCDC141, RP11-100G15.7, AC019181.3, MTND4P16, RP11-641A6.5, RP11-255H23.2, VN1R85P, FABP6, CRIPTO, DUSP16, TESMIN, LRBA, PSMB3P2, CLCNKA, RP11-39E3.4, MEGF11, PHF21B, RP11-478C6.6, GRB14, NDUFB8P1, AC008072.1, ZC3H14, RP11-72I2.1, MTND5P21,
ZNF718, NUP153, GMPS, PAWR, TPM3P9, QRSL1P3, DCP2, RPS26P30, ACVR2B, ZNF778, ZNF525, NBPF12, AC012512.1, ZNF134, SPATA3, MED13, CECR2, CD99P1, PHC1P1, RP11-478C6.5, HMGCS1, PTBP3, MIDEAS, RP11-49C9.2, E2F5
